Organism: Danio rerio
Source: Alliance of Genome Resources disease annotations
Evidence codes: IEA electronic annotation

Associated genes (1):
- psmc3 (proteasome 26S subunit, ATPase 3): implicated via orthology, IEA based on PSMC3 (Hsa)

Disease: Ebstein-Bezieau neurodevelopmental syndrome
A autosomal dominant intellectual developmental disorder characterized by neurodevelopmental delay, intellectual disability, and varying congenital malformations, most commonly skeletal and cardiac, that has material basis in heterozygous mutation in the PSMC3 gene on chromosome 11p13.
Identifier: DOID:0070693
Parent terms: is a autosomal dominant intellectual developmental disorder
